# MP_ABNORMAL_RETINA_OUTER_PLEXIFORM_LAYER_MORPHOLOGY

Organism: Mus musculus
Source: MSigDB 2026.2.Mm, Mammalian Phenotype Ontology

any structural anomaly of the retinal layer that is the site of synapses between the rods and cones (axons) and the horizontal and bipolar cells (dendrites)

Members (46):
Mdm1, Rorb, Gja10, Ptf1a, Sptssb, Erc2, Dnajc5, Rs1, Prom1, Crx, Tulp1, Mef2d, Trim2, Nphp4, Lamb2, Atoh7, Cwc27, Irf3, Pde6b, Uchl3, Lpcat1, Aifm1, Clcc1, Elovl4, Cacna2d4,
Taco1, Rho, Cox14, Trpm1, Epor, Nr2e1, Pacsin1, Rras2, Cabp4, Nphp1, Cacna1f, Syne2, Asic3, Map1b, Lrp5, Dscaml1, Large1, Prph2, Ndp, Ncam1, Aipl1

Exact source: MP:0003732
